Gene set: Lung-non-classical Monocyte
Species: Homo sapiens
Database: Enrichr library Tabula Sapiens
Set type: marker genes of a cell type
Resource: https://tabula-sapiens-portal.ds.czbiohub.org/

Genes (100):
- AIF1 (allograft inflammatory factor 1)
- APOE (apolipoprotein E)
- B2M (beta-2-microglobulin)
- C1QA (complement C1q A chain)
- C1QB (complement C1q B chain)
- CD163 (CD163 molecule)
- CD74 (CD74 molecule)
- CST3 (cystatin C)
- CTSB (cathepsin B)
- CTSS (cathepsin S)
- EEF1A1 (eukaryotic translation elongation factor 1 alpha 1)
- EIF1 (eukaryotic translation initiation factor 1)
- FAU (FAU ubiquitin like and ribosomal protein S30 fusion)
- FCER1G (Fc epsilon receptor Ig)
- FOS (Fos proto-oncogene, AP-1 transcription factor subunit)
- FTH1 (ferritin heavy chain 1)
- FTL (ferritin light chain)
- GPX1 (glutathione peroxidase 1)
- HLA-B (major histocompatibility complex, class I, B)
- HLA-DPA1 (major histocompatibility complex, class II, DP alpha 1)
- HLA-DRA (major histocompatibility complex, class II, DR alpha)
- LYZ (lysozyme)
- MT-ATP6 (mitochondrially encoded ATP synthase 6)
- MT-CO1 (mitochondrially encoded cytochrome c oxidase I)
- MT-CO2 (mitochondrially encoded cytochrome c oxidase II)
- MT-CO3 (mitochondrially encoded cytochrome c oxidase III)
- MT-CYB (mitochondrially encoded cytochrome b)
- MT-ND1 (mitochondrially encoded NADH dehydrogenase 1)
- MT-ND2 (mitochondrially encoded NADH dehydrogenase 2)
- MT-ND3 (mitochondrially encoded NADH dehydrogenase 3)
- MT-ND4 (mitochondrially encoded NADH dehydrogenase 4)
- MT-ND5 (mitochondrially encoded NADH dehydrogenase 5)
- OAZ1 (ornithine decarboxylase antizyme 1)
- PTMA (prothymosin alpha)
- RNASE1 (ribonuclease A family member 1, pancreatic)
- RPL11 (ribosomal protein L11)
- RPL12 (ribosomal protein L12)
- RPL13A (ribosomal protein L13a)
- RPL14 (ribosomal protein L14)
- RPL15 (ribosomal protein L15)
- RPL18 (ribosomal protein L18)
- RPL18A (ribosomal protein L18a)
- RPL19 (ribosomal protein L19)
- RPL21 (ribosomal protein L21)
- RPL26 (ribosomal protein L26)
- RPL27A (ribosomal protein L27a)
- RPL28 (ribosomal protein L28)
- RPL29 (ribosomal protein L29)
- RPL3 (ribosomal protein L3)
- RPL30 (ribosomal protein L30)
- RPL32 (ribosomal protein L32)
- RPL34 (ribosomal protein L34)
- RPL35A (ribosomal protein L35a)
- RPL36 (ribosomal protein L36)
- RPL37 (ribosomal protein L37)
- RPL37A (ribosomal protein L37a)
- RPL39 (ribosomal protein L39)
- RPL41 (ribosomal protein L41)
- RPL6 (ribosomal protein L6)
- RPL7A (ribosomal protein L7a)
- RPL8 (ribosomal protein L8)
- RPL9 (ribosomal protein L9)
- RPLP1 (ribosomal protein lateral stalk subunit P1)
- RPLP2 (ribosomal protein lateral stalk subunit P2)
- RPS11 (ribosomal protein S11)
- RPS13 (ribosomal protein S13)
- RPS14 (ribosomal protein S14)
- RPS15 (ribosomal protein S15)
- RPS15A (ribosomal protein S15a)
- RPS16 (ribosomal protein S16)
- RPS18 (ribosomal protein S18)
- RPS19 (ribosomal protein S19)
- RPS2 (ribosomal protein S2)
- RPS20 (ribosomal protein S20)
- RPS23 (ribosomal protein S23)
- RPS24 (ribosomal protein S24)
- RPS27 (ribosomal protein S27)
- RPS27A (ribosomal protein S27a)
- RPS28 (ribosomal protein S28)
- RPS29 (ribosomal protein S29)
- RPS3 (ribosomal protein S3)
- RPS3A (ribosomal protein S3A)
- RPS4X (ribosomal protein S4 X-linked)
- RPS6 (ribosomal protein S6)
- RPS7 (ribosomal protein S7)
- RPS8 (ribosomal protein S8)
- RPS9 (ribosomal protein S9)
- S100A11 (S100 calcium binding protein A11)
- S100A4 (S100 calcium binding protein A4)
- S100A6 (S100 calcium binding protein A6)
- S100A9 (S100 calcium binding protein A9)
- SH3BGRL3 (SH3 domain binding glutamate rich protein like 3)
- SRGN (serglycin)
- TMSB10 (thymosin beta 10)
- TMSB4X (thymosin beta 4 X-linked)
- TPT1 (tumor protein, translationally-controlled 1)
- TXNIP (thioredoxin interacting protein)
- TYROBP (transmembrane immune signaling adaptor TYROBP)
- UBA52 (ubiquitin A-52 residue ribosomal protein fusion product 1)
- VIM (vimentin)
